# icosapent

Organism: Homo sapiens
Source: Probes & Drugs

Targets (21):
- ADORA3 (adenosine A3 receptor): biochemical pActivity 4.6
- PTGS2 (prostaglandin-endoperoxide synthase 2): inhibitor; biochemical pActivity 5.15
- OXER1 (oxoeicosanoid receptor 1): biochemical pActivity 5.7
- FFP: biochemical pActivity 4.1
- PPARG (peroxisome proliferator activated receptor gamma): agonist; biochemical pActivity 5.75
- FADS1 (fatty acid desaturase 1): agonist
- ALDH1A1 (aldehyde dehydrogenase 1 family member A1): biochemical pActivity 4.4
- FABP7 (fatty acid binding protein 7): agonist
- PTGS1 (prostaglandin-endoperoxide synthase 1): inhibitor; biochemical pActivity 5.01
- ALOX5 (arachidonate 5-lipoxygenase): substrate
- ACSL4 (acyl-CoA synthetase long chain family member 4): inducer
- KMT2A (lysine methyltransferase 2A): biochemical pActivity 4.3
- PPARA (peroxisome proliferator activated receptor alpha): activator; biochemical pActivity 5.96
- FFAR1 (free fatty acid receptor 1): agonist
- RXRA (retinoid X receptor alpha): biochemical pActivity 5.12
- TRPV1 (transient receptor potential cation channel subfamily V member 1): inducer
- SLC8A1 (solute carrier family 8 member A1): inhibitor
- F3 (coagulation factor III, tissue factor): biochemical pActivity 4.11
- CYP19A1 (cytochrome P450 family 19 subfamily A member 1): biochemical pActivity 4.27
- PPARD (peroxisome proliferator activated receptor delta): agonist; biochemical pActivity 5.4
- F7 (coagulation factor VII): biochemical pActivity 4.11
